# FOXO3 human tf ARCHS4 coexpression

Organism: Homo sapiens
Source: Enrichr library ARCHS4 TFs Coexp
Set type: genes whose expression correlates most with the named gene across public RNA-seq samples
Resource: http://amp.pharm.mssm.edu/archs4

Genes (298):
DMXL2, GPCPD1, RPL13AP25, HINT2, RNF11, ATXN7, CPEB4, SEC14L1, IGLC1, CFDP1, SPTB, ST6GALNAC4, COG5, RNF10, ABC13-47656900H15.1, HERC1, RPSAP10, VPS13B, CEBPD, BBOF1, TSPO2, PCNX1, ADIPOR1, RP1-292B18.1, ELOCP2,
RANBP10, PICALM, ITGB7, RPS3P7, TRAPPC2B, RP11-79E3.1, CR1, FBXO7, GTPBP1, YPEL4, NOTCH2NLA, RBM38, LPIN2, RPL35P1, TUT7, NFAT5, MBNL1, ZZEF1, MAP2K7, KLF9, RPL23AP48, CA1, HPS1, NATD1, MAST3,
RPL31P7, IGF2R, PREB, PDPR, RPL17P44, HBA1, TLN1, RPS12P21, NFIX, TRIM10, RNF169, RP11-77K12.1, NCOA4, MACF1, MCL1, LRRK2, SYNE1, OR6K1P, PHOSPHO1, VCPIP1, MXI1, SORL1, XPO7, ATM, GYPA,
IL17RE, PNRC1, RPL23AP8, RP11-1134I14.2, TRANK1, CDC34, WNK1, PLCL2, AHSP, GSK3A, UTRN, SSH2, MED13L, BLTP1, ARHGEF12, FECH, MED13, HECTD4, SIAH2, TBCEL, GSPT1, AC008914.1, KAT6A, GMPR, CTD-2510F5.6,
FCRL6, EPB42, BCL2L1, AHNAK, MAP2K3, RAPGEF2, ERBIN, KAT2B, AP000769.1, HEBP2, MECP2, PLXNC1, ARL5C, SLC9A9, FOXO4, TRIM58, VPS13D, STK11, TLR4, MBNL3, INAFM1, IRS2, HEMGN, ITPR2, GZMM,
SMCHD1, SLC25A39, SMG1, ATG2B, HECA, RPL23AP29, XK, MEGF9, RPL27AP, INPP4A, DOCK11, RP11-454H13.1, FBXO9, RESF1, MIMS2, RAB30, MYCBP2, MICAL2, RFX1, SETX, RPL23AP37, OSBP2, PIP4K2A, LYST, FHDC1,
DOK2, E2F2, WAC, AFF1, UBXN6, VDAC1P6, CFLAR, BPGM, CHD2, TET2, MARCHF8, KLF3, RP11-364M6.1, TMT1A, GLRX5, HBQ1, PPM1A, FRY, CREBBP, RPL24P2, KMT2C, GUCY1B2, FOSL2, MIA3, H6PD,
PIM1, USP12, UBE2H, RP11-348H3.2, GYPC, BNIP3L, RBM33, PIK3CA, NME2P1, HIPK1, SLC14A1, MARF1, YBX3, SNCA, OGFRL1, RAB2B, INSYN2B, NOTCH2, RPL36AP21, SLC35E2B, SIK3, AKAP13, TCP11L2, MKRN1, RPL23AP77,
AC019181.3, PTMAP3, ST3GAL1, OPTN, ARL14EP, TSPAN5, SOS2, KDM7A, WDR26, RIOK3, DCAF12, LMX1B, PSMG4, TRAK2, DOCK5, PCGF5, WDFY3, GOLGA5P1, ZER1, BACH1, SPATA20P1, ERMAP, MAP1S, USP15, DYRK1A,
CALCOCO1, ASCC2, RP11-364B6.2, EP300, TRIP12, RPSAP5, KRI1, HBM, AC004453.8, PCMTD1, SELPLG, RP11-313E4.1, MAP3K2, ADGRG1, DMTN, VPS11, ATP11B, RPL24P7, IFIT1B, CTB-88F18.3, STRADB, ARHGAP26, TMX4, SYNE2, MPP1,
NSUN3, RAP1GAP, SMCR8, ALAS2, ANK1, SLC6A9, RPL32P34, SLC25A37, RP11-192C21.1, HBB, SESN3, DDX17, TENT5C, ZBTB18, NIBAN1, DHX40, MTND5P24, MORC3, NCOA2, C2CD4D, SHOC1, GOLGA3, STRN, TMCC2, JAZF1,
RPSAP43, APOL2, YOD1, RELL1, ACSL6, PTPRJ, USP32, TNS1, PPP3R1, GS1-393G12.13, OR2W3, RP11-356M20.2, PRKCH, DDX60L, HBD, FRMPD1, FBXO30, TMEM14EP, DDX20, EPB41, HNRNPA1P44, MRPL9, UBE2O
